T Follicular helper(Tfh) Cell Liver Human
Homo sapiens, Enrichr library CellMarker 2024

Set type: marker genes of a cell type
Resource: http://bio-bigdata.hrbmu.edu.cn/CellMarker/

Genes (9):
- PDCD1 (programmed cell death 1)
- MAF (MAF bZIP transcription factor)
- TIGIT (T cell immunoreceptor with Ig and ITIM domains)
- CXCL13 (C-X-C motif chemokine ligand 13)
- CXCR5 (C-X-C motif chemokine receptor 5)
- LTB (lymphotoxin beta)
- GPR183 (G protein-coupled receptor 183)
- TNFRSF4 (TNF receptor superfamily member 4)
- ICOS (inducible T cell costimulator)
